# cell-cell signaling by wnt

Organism: Homo sapiens
Source: Harmonizome dataset GO Biological Process Annotations 2023
Set type: biological process
Association: gene-biological process associations from curated gene annotations
Measurement: association by literature curation

Genes (24):
ARL6, CD24, CELSR2, CPE, CSNK1A1, DDX3X, FERMT2, FZD2, FZD4, GPC4, KLHL12, LRP6, NXN, PKD1, PKD2, PLCG2, PORCN, RAC3, STRN, USP34, VPS35, WLS, WNT5A, WNT7B

Link: http://amigo.geneontology.org/amigo/term/GO_0198738
